Organism: Macaca mulatta
Source: Gene Ontology annotations
Aspect: molecular function
Evidence codes: IEA electronic annotation

Genes annotated directly (1):
- KCNA5 (potassium voltage-gated channel subfamily A member 5): enables, IEA

GO term: voltage-gated potassium channel activity involved in SA node cell action potential repolarization
Enables the transmembrane transfer of a potassium ion by a voltage-gated channel through the plasma membrane of an SA node cell contributing to the repolarization phase of an action potential. A voltage-gated channel is a channel whose open state is dependent on the voltage across the membrane in which it is embedded.
Identifier: GO:0086090
Synonyms: voltage-gated potassium channel activity involved in SAN cell action potential; voltage-gated potassium channel activity involved in sinoatrial node cell action potential
Parent terms: is a voltage-gated potassium channel activity involved in cardiac muscle cell action potential repolarization
